Organism: Homo sapiens
Source: ChEA3 tissue library, innate immunity
Content: genes co-expressed with the factor in samples of this tissue

Co-expressed genes (300):
SOX11, NOVA1, NFIA, SCD5, GPM6A, ZIC1, GRIA4, ROBO2, GPM6B, PPFIA2, PAK3, PFN2, MYT1L, GNG2, SCHIP1, KIAA0408, RCN2, NREP, ABI2, NPAS3, CHL1, NRXN1, RFX4, RUNX1T1, KIF3A,
ST8SIA1, SNAP91, SEMA6A, KIF21A, DDAH1, SOX4, MAGI1, SLC35F1, CASK, CTNND2, EBF3, NUDT11, DCX, DLG2, RBFOX2, GABRA2, IRX2, MAPK10, FAM171A1, EBF2, PSIP1, RP11-382A20.3, ADGRB3, WNK3, CTNNA2,
ELAVL2, GRIA3, RGMB, SERTAD4, MAP6, CXADR, NTM, NOL4, CD24, CDH2, NMNAT2, RAB3C, FNBP1L, DACH1, MCF2L, CACNA2D1, RBFOX1, FRRS1L, TMEM178B, FIBIN, PTPRD, CADPS, TUBB2B, MAP2, SCN3B,
MORN4, KIAA1549L, ST6GAL2, DPYSL3, TCAF1, VANGL2, POU3F2, POU4F1, DPP10, MAP9, LRRN1, NEO1, NAPB, DCLK2, FEZ1, TMEM35A, GPC2, GRIN2B, KIAA1549, MTURN, CACHD1, REEP1, SOX1, NAP1L3, CSRNP3,
GRIA2, GRIA1, NRG3, NHLH2, NEGR1, CNTN1, RFTN2, HSDL1, PTN, RP3-403A15.5, RCOR2, ZNF536, NCAN, LRRC7, POU3F4, B3GALNT1, NLGN1, PHF21B, ARFGEF3, KIF26B, TMEFF1, SOX9, AUTS2, WNT7A, POU3F3,
NSG2, TSPAN5, SOBP, ASXL3, ANK2, NDRG4, NADK2, KIF5C, HMGN1, MN1, ELAVL4, FAT3, CRMP1, FAM171B, ARHGAP21, THSD7A, PKIA, ZIC2, TUB, SLC17A6, PPP2R2B, HTATSF1, CASD1, ST8SIA2, CDK5R1,
SNCAIP, WNT3, CASTOR3P, PAX3, PGAP1, CACNG8, FZD3, PCDH10, DCLK1, FSTL5, ZNF711, UNC5D, STOX2, NCAM2, TTC3, ADGRL3, ADCYAP1, PHYHIPL, CXXC4, PPP1R3C, NLGN4X, KLHL7, NLGN3, NEUROD6, FGF11,
LDB2, SRGAP3, DZIP1, RALYL, USP22, NAP1L2, PNMA2, ARK2C, NOVA2, ROBO1, KIF5A, NUDT3, EN1, DBN1, ATCAY, CPE, STMN2, SCN3A, SORBS1, MEGF10, AKAP6, FLRT3, TFAP2B, SLAIN1, GPR161,
MYH10, PRR36, PDZRN3, CLVS2, MYEF2, CHGB, MBOAT2, TRAM1L1, SYT1, ARL10, ADCY1, PAK5, ATRX, JAM2, RFX3, CRISPLD1, DIRAS1, SIX2, ZNF532, PLPPR4, LRRIQ1, SYT4, PEG3, EFNB3, NR2F2,
PGAP4, LRRC4C, MEX3A, TMTC4, CNTN4, DNER, IL17RD, INA, DIRAS3, AGAP1, APLP1, KLHDC8A, KCNQ2, SYT13, ID4, ZIC4, MAGEF1, GOLGA2P10, SRCIN1, RAB6B, BNIP3, TMEM132C, NOS1AP, TSPAN6, ADCYAP1R1,
NBEA, SGCB, PLCH1, PTPRZ1, TRIM2, PPP1R9A, PIK3R3, GNAO1, ZNF606, GABRB3, LRATD1, MAST1, CCDC184, ZIC3, NEUROG2, IGDCC4, KLC1, SYT11, SMARCA1, MAGI3, TMEM47, CBX1, DPYSL5, CRB2, PAM,
LMX1B, FHOD3, DAB1, LMTK3, BCL11B, EPB41L4B, DLG3, SV2A, EPHA7, PCDHB10, GDPD2, PCYT1B, PCDH7, BEX1, PNMA8A, PCDHB2, MID1, NALF1, PARD3B, SHC3, WNK2, SCN2A, CPLX2, ARHGEF25, PCDHGB7

Transcription factor: NFIB (nuclear factor I B)
